Phenotype: increased RNA level during cellular response to menadione
Species: Schizosaccharomyces pombe
Database: PomBase single-locus phenotype annotations
Description: A cell phenotype observed in the vegetative growth phase of the life cycle in which the amount of RNA measured in a cell during a cellular response to menadione is higher than normal. Total RNA or a specific RNA may be affected.
Identifier: FYPO:0004785
Synonyms: increased RNA level during cellular response to menadione during vegetative growth; increased transcript level during cellular response to menadione
Parent terms: is a increased RNA level during vegetative growth

Genes whose perturbation gives this phenotype (1):
- sod1 (superoxide dismutase Sod1): sod1delta (deletion, transcript expression level) PMID:12073089
